# Fibrodysplasia ossificans progressiva

Organism: Homo sapiens
Source: Orphanet rare diseases and associated genes

Fibrodysplasia ossificans progressiva (FOP) is a severely disabling heritable disorder of connective tissue characterized by congenital malformations of the great toes and progressive heterotopic ossification that forms qualitatively normal bone in characteristic extraskeletal sites.

Associated genes (1):
- ACVR1 (activin A receptor type 1): disease-causing germline mutation(s) (gain of function), PMID:23011467

Identifier: ORPHA:337
Parent terms: is a Primary bone dysplasia with disorganized development of skeletal components; is a Primary bone dysplasia with progressive ossification of skin, skeletal muscle, fascia, tendons and ligaments; is a Multiple congenital anomalies/dysmorphic syndrome-intellectual disability; is a Genetic subcutaneous tissue disorder; is a Genetic multiple congenital anomalies/dysmorphic syndrome-intellectual disability; is a Subcutaneous tissue disease
